Cell type: Plasmablast, Blood
Species: Homo sapiens
Database: CellMarker 2.0
Cell Ontology: CL:0000980
Papers: Hypogammaglobulinemia in children: a warning sign to look deeply?. APMIS : acta pathologica, microbiologica, et immunologica Scandinavica 2017 (PMID 28929596) | A Computational Pipeline for the Diagnosis of CVID Patients. Frontiers in immunology 2019 (PMID 31543876) | Adaptive immune responses to SARS-CoV-2 infection in severe versus mild individuals. Signal transduction and targeted therapy 2020 (PMID 32796814) | Molecular Signatures of Inflammatory Profile and B-Cell Function in Patients with Severe Fever with Thrombocytopenia Syndrome. mBio 2021 (PMID 33593977) | Dissection of the Pre-Germinal Center B-Cell Maturation Pathway in Common Variable Immunodeficiency Based on Standardized Flow Cytometric EuroFlow Tools. Frontiers in immunology 2021 (PMID 33679693) | B-Cell Immunophenotyping to Predict Vaccination Outcome in the Immunocompromised - A Systematic Review. Frontiers in immunology 2021 (PMID 34557188) | High Interferon Signature Leads to Increased STAT1/3/5 Phosphorylation in PBMCs From SLE Patients by Single Cell Mass Cytometry. Frontiers in immunology 2022 (PMID 35185925) | Global Characterization of Peripheral B Cells in Parkinson’s Disease by Single-Cell RNA and BCR Sequencing. Frontiers in immunology 2022 (PMID 35250991)
Tissue: Blood
Condition: normal

Marker genes (9):
- MZB1 (marginal zone B and B1 cell specific protein): experiment (PMID 32796814)
- IGHA: experiment (PMID 32796814)
- IGHG: experiment (PMID 32796814)
- TNFRSF17 (TNF receptor superfamily member 17): reported as CD269; experiment (PMID 33593977)
- XBP1 (X-box binding protein 1): experiment (PMID 32796814)
- CD40LG (CD40 ligand): experiment (PMID 28929596, 34557188)
- CD19 (CD19 molecule): experiment (PMID 33593977, 35185925, 35386690)
- CD38 (CD38 molecule): experiment (PMID 28929596, 31543876, 32796814, 33593977, 33679693, 34557188, 35185925, 35386690)
- CD27 (CD27 molecule): experiment (PMID 33593977, 33679693, 35250991, 35386690)
